Organism: Homo sapiens
Source: miEAA, GO Annotations indirect mature

microRNAs (1125):
hsa-let-7a-2-3p, hsa-let-7a-5p, hsa-let-7b-5p, hsa-let-7c-5p, hsa-let-7d-5p, hsa-let-7e-5p, hsa-let-7f-5p, hsa-let-7g-3p, hsa-let-7g-5p, hsa-let-7i-5p, hsa-miR-1-3p, hsa-miR-1-5p, hsa-miR-100-3p, hsa-miR-101-3p, hsa-miR-101-5p, hsa-miR-103a-3p, hsa-miR-105-5p, hsa-miR-106a-3p, hsa-miR-106a-5p, hsa-miR-106b-3p, hsa-miR-106b-5p, hsa-miR-107, hsa-miR-10a-5p, hsa-miR-10b-5p, hsa-miR-1178-3p,
hsa-miR-1179, hsa-miR-1181, hsa-miR-1182, hsa-miR-1184, hsa-miR-1185-5p, hsa-miR-1199-5p, hsa-miR-1202, hsa-miR-1205, hsa-miR-1206, hsa-miR-1207-3p, hsa-miR-1207-5p, hsa-miR-122-5p, hsa-miR-1225-3p, hsa-miR-1226-3p, hsa-miR-1228-3p, hsa-miR-1229-3p, hsa-miR-1233-5p, hsa-miR-1234-3p, hsa-miR-1236-3p, hsa-miR-1237-3p, hsa-miR-124-3p, hsa-miR-124-5p, hsa-miR-1245a, hsa-miR-1247-3p, hsa-miR-1248,
hsa-miR-1249-5p, hsa-miR-1253, hsa-miR-1255a, hsa-miR-1255b-5p, hsa-miR-1256, hsa-miR-1257, hsa-miR-125a-3p, hsa-miR-125a-5p, hsa-miR-125b-1-3p, hsa-miR-125b-5p, hsa-miR-126-3p, hsa-miR-126-5p, hsa-miR-1261, hsa-miR-1262, hsa-miR-1263, hsa-miR-1264, hsa-miR-1266-3p, hsa-miR-1266-5p, hsa-miR-127-5p, hsa-miR-1271-3p, hsa-miR-1275, hsa-miR-1276, hsa-miR-1277-5p, hsa-miR-1279, hsa-miR-128-3p,
hsa-miR-1284, hsa-miR-1285-3p, hsa-miR-1286, hsa-miR-1288-5p, hsa-miR-129-2-3p, hsa-miR-1290, hsa-miR-1292-3p, hsa-miR-1292-5p, hsa-miR-1293, hsa-miR-1294, hsa-miR-1296-3p, hsa-miR-1296-5p, hsa-miR-1299, hsa-miR-1303, hsa-miR-1304-3p, hsa-miR-1304-5p, hsa-miR-1305, hsa-miR-130a-3p, hsa-miR-130b-3p, hsa-miR-132-3p, hsa-miR-1321, hsa-miR-1322, hsa-miR-1324, hsa-miR-133a-3p, hsa-miR-133a-5p,
hsa-miR-133b, hsa-miR-135a-5p, hsa-miR-135b-5p, hsa-miR-137-3p, hsa-miR-138-1-3p, hsa-miR-138-2-3p, hsa-miR-138-5p, hsa-miR-139-5p, hsa-miR-140-5p, hsa-miR-141-3p, hsa-miR-141-5p, hsa-miR-142-5p, hsa-miR-143-3p, hsa-miR-144-3p, hsa-miR-144-5p, hsa-miR-145-3p, hsa-miR-145-5p, hsa-miR-1468-3p, hsa-miR-146a-5p, hsa-miR-146b-3p, hsa-miR-146b-5p, hsa-miR-1470, hsa-miR-147a, hsa-miR-148a-3p, hsa-miR-148a-5p,
hsa-miR-148b-3p, hsa-miR-149-3p, hsa-miR-149-5p, hsa-miR-150-3p, hsa-miR-150-5p, hsa-miR-151a-3p, hsa-miR-151a-5p, hsa-miR-152-3p, hsa-miR-152-5p, hsa-miR-153-3p, hsa-miR-153-5p, hsa-miR-155-3p, hsa-miR-155-5p, hsa-miR-15a-5p, hsa-miR-15b-5p, hsa-miR-16-2-3p, hsa-miR-16-5p, hsa-miR-17-3p, hsa-miR-17-5p, hsa-miR-181a-2-3p, hsa-miR-181a-5p, hsa-miR-181b-5p, hsa-miR-181c-3p, hsa-miR-181c-5p, hsa-miR-181d-5p,
hsa-miR-182-5p, hsa-miR-1825, hsa-miR-1827, hsa-miR-183-5p, hsa-miR-184, hsa-miR-185-5p, hsa-miR-186-5p, hsa-miR-187-3p, hsa-miR-187-5p, hsa-miR-18a-3p, hsa-miR-18a-5p, hsa-miR-18b-5p, hsa-miR-1909-3p, hsa-miR-190a-3p, hsa-miR-190a-5p, hsa-miR-190b-5p, hsa-miR-191-5p, hsa-miR-1910-3p, hsa-miR-1913, hsa-miR-1915-5p, hsa-miR-192-3p, hsa-miR-192-5p, hsa-miR-193a-3p, hsa-miR-193a-5p, hsa-miR-193b-3p,
hsa-miR-194-3p, hsa-miR-194-5p, hsa-miR-195-3p, hsa-miR-195-5p, hsa-miR-196a-3p, hsa-miR-196a-5p, hsa-miR-196b-5p, hsa-miR-197-3p, hsa-miR-1972, hsa-miR-1976, hsa-miR-198, hsa-miR-199a-3p, hsa-miR-199a-5p, hsa-miR-199b-3p, hsa-miR-199b-5p, hsa-miR-19a-3p, hsa-miR-19a-5p, hsa-miR-19b-1-5p, hsa-miR-19b-2-5p, hsa-miR-19b-3p, hsa-miR-200a-3p, hsa-miR-200b-3p, hsa-miR-200c-3p, hsa-miR-200c-5p, hsa-miR-203a-3p,
hsa-miR-203a-5p, hsa-miR-204-5p, hsa-miR-205-3p, hsa-miR-205-5p, hsa-miR-206, hsa-miR-208a-3p, hsa-miR-20a-5p, hsa-miR-20b-5p, hsa-miR-21-3p, hsa-miR-21-5p, hsa-miR-210-3p, hsa-miR-211-5p, hsa-miR-2110, hsa-miR-2115-3p, hsa-miR-2116-3p, hsa-miR-212-3p, hsa-miR-214-3p, hsa-miR-214-5p, hsa-miR-215-3p, hsa-miR-215-5p, hsa-miR-216b-5p, hsa-miR-217-5p, hsa-miR-218-2-3p, hsa-miR-218-5p, hsa-miR-219a-1-3p,
hsa-miR-219a-5p, hsa-miR-22-3p, hsa-miR-221-3p, hsa-miR-222-3p, hsa-miR-222-5p, hsa-miR-223-3p, hsa-miR-223-5p, hsa-miR-224-5p, hsa-miR-2276-3p, hsa-miR-2276-5p, hsa-miR-2277-3p, hsa-miR-2278, hsa-miR-2355-3p, hsa-miR-2392, hsa-miR-23a-3p, hsa-miR-23a-5p, hsa-miR-23b-3p, hsa-miR-23b-5p, hsa-miR-24-3p, hsa-miR-2467-3p, hsa-miR-25-3p, hsa-miR-25-5p, hsa-miR-2681-5p, hsa-miR-2682-3p, hsa-miR-2682-5p,
hsa-miR-26a-1-3p, hsa-miR-26a-5p, hsa-miR-26b-3p, hsa-miR-26b-5p, hsa-miR-27a-3p, hsa-miR-27a-5p, hsa-miR-27b-3p, hsa-miR-28-3p, hsa-miR-28-5p, hsa-miR-2861, hsa-miR-2909, hsa-miR-296-3p, hsa-miR-296-5p, hsa-miR-297, hsa-miR-299-5p, hsa-miR-29a-3p, hsa-miR-29b-1-5p, hsa-miR-29b-3p, hsa-miR-29c-3p, hsa-miR-300, hsa-miR-301b-3p, hsa-miR-302a-3p, hsa-miR-302a-5p, hsa-miR-302b-3p, hsa-miR-302b-5p,
hsa-miR-302c-3p, hsa-miR-302d-3p, hsa-miR-302d-5p, hsa-miR-302e, hsa-miR-3064-3p, hsa-miR-3064-5p, hsa-miR-3065-3p, hsa-miR-3065-5p, hsa-miR-3074-3p, hsa-miR-3074-5p, hsa-miR-30a-3p, hsa-miR-30a-5p, hsa-miR-30b-5p, hsa-miR-30c-1-3p, hsa-miR-30c-2-3p, hsa-miR-30c-5p, hsa-miR-30d-3p, hsa-miR-30d-5p, hsa-miR-30e-3p, hsa-miR-30e-5p, hsa-miR-31-5p, hsa-miR-3116, hsa-miR-3120-3p, hsa-miR-3121-3p, hsa-miR-3122,
hsa-miR-3125, hsa-miR-3126-5p, hsa-miR-3127-3p, hsa-miR-3128, hsa-miR-3129-5p, hsa-miR-3130-3p, hsa-miR-3133, hsa-miR-3134, hsa-miR-3139, hsa-miR-3140-5p, hsa-miR-3145-3p, hsa-miR-3148, hsa-miR-3149, hsa-miR-3150b-3p, hsa-miR-3153, hsa-miR-3154, hsa-miR-3156-3p, hsa-miR-3157-3p, hsa-miR-3157-5p, hsa-miR-3158-3p, hsa-miR-3158-5p, hsa-miR-3159, hsa-miR-3160-3p, hsa-miR-3160-5p, hsa-miR-3161,
hsa-miR-3162-3p, hsa-miR-3162-5p, hsa-miR-3163, hsa-miR-3165, hsa-miR-3173-3p, hsa-miR-3175, hsa-miR-3177-3p, hsa-miR-3178, hsa-miR-3179, hsa-miR-3182, hsa-miR-3185, hsa-miR-3187-5p, hsa-miR-3199, hsa-miR-32-3p, hsa-miR-32-5p, hsa-miR-3202, hsa-miR-320a-3p, hsa-miR-320b, hsa-miR-323a-3p, hsa-miR-323b-3p, hsa-miR-324-3p, hsa-miR-324-5p, hsa-miR-326, hsa-miR-329-3p, hsa-miR-329-5p,
hsa-miR-330-3p, hsa-miR-330-5p, hsa-miR-331-3p, hsa-miR-335-5p, hsa-miR-337-3p, hsa-miR-338-3p, hsa-miR-339-5p, hsa-miR-33a-5p, hsa-miR-33b-3p, hsa-miR-33b-5p, hsa-miR-340-3p, hsa-miR-340-5p, hsa-miR-342-3p, hsa-miR-342-5p, hsa-miR-346, hsa-miR-34a-3p, hsa-miR-34a-5p, hsa-miR-34b-3p, hsa-miR-34b-5p, hsa-miR-34c-5p, hsa-miR-3529-3p, hsa-miR-3605-5p, hsa-miR-3609, hsa-miR-361-3p, hsa-miR-361-5p,
hsa-miR-3612, hsa-miR-3613-3p, hsa-miR-362-3p, hsa-miR-3620-3p, hsa-miR-3622a-3p, hsa-miR-3622a-5p, hsa-miR-3622b-3p, hsa-miR-3622b-5p, hsa-miR-363-3p, hsa-miR-363-5p, hsa-miR-3646, hsa-miR-3657, hsa-miR-365a-5p, hsa-miR-365b-5p, hsa-miR-3661, hsa-miR-3662, hsa-miR-3664-3p, hsa-miR-3668, hsa-miR-367-3p, hsa-miR-3671, hsa-miR-3678-3p, hsa-miR-3679-3p, hsa-miR-3679-5p, hsa-miR-3680-3p, hsa-miR-3682-3p,
hsa-miR-3685, hsa-miR-3686, hsa-miR-3688-3p, hsa-miR-3688-5p, hsa-miR-3689d, hsa-miR-369-3p, hsa-miR-3690, hsa-miR-3691-3p, hsa-miR-371a-3p, hsa-miR-371a-5p, hsa-miR-371b-3p, hsa-miR-371b-5p, hsa-miR-372-3p, hsa-miR-372-5p, hsa-miR-373-3p, hsa-miR-373-5p, hsa-miR-374a-5p, hsa-miR-374b-5p, hsa-miR-374c-5p, hsa-miR-375-3p, hsa-miR-376a-3p, hsa-miR-376b-3p, hsa-miR-377-3p, hsa-miR-377-5p, hsa-miR-378a-3p,
hsa-miR-378b, hsa-miR-378c, hsa-miR-378d, hsa-miR-378e, hsa-miR-378f, hsa-miR-378h, hsa-miR-378i, hsa-miR-381-3p, hsa-miR-384, hsa-miR-3907, hsa-miR-3909, hsa-miR-3911, hsa-miR-3913-5p, hsa-miR-3915, hsa-miR-3916, hsa-miR-3917, hsa-miR-3919, hsa-miR-3924, hsa-miR-3926, hsa-miR-3927-3p, hsa-miR-3927-5p, hsa-miR-3928-3p, hsa-miR-3928-5p, hsa-miR-3929, hsa-miR-3935,
hsa-miR-3936, hsa-miR-3940-3p, hsa-miR-3941, hsa-miR-3943, hsa-miR-3972, hsa-miR-3976, hsa-miR-3978, hsa-miR-410-3p, hsa-miR-410-5p, hsa-miR-421, hsa-miR-422a, hsa-miR-423-3p, hsa-miR-423-5p, hsa-miR-424-5p, hsa-miR-4252, hsa-miR-4256, hsa-miR-4259, hsa-miR-4262, hsa-miR-4264, hsa-miR-4267, hsa-miR-4270, hsa-miR-4271, hsa-miR-4273, hsa-miR-4275, hsa-miR-4276,
hsa-miR-4278, hsa-miR-4279, hsa-miR-4282, hsa-miR-4286, hsa-miR-4287, hsa-miR-4288, hsa-miR-4289, hsa-miR-429, hsa-miR-4290, hsa-miR-4291, hsa-miR-4300, hsa-miR-4301, hsa-miR-4302, hsa-miR-4306, hsa-miR-4307, hsa-miR-4310, hsa-miR-4311, hsa-miR-4316, hsa-miR-4323, hsa-miR-4328, hsa-miR-433-3p, hsa-miR-4418, hsa-miR-4423-3p, hsa-miR-4423-5p, hsa-miR-4425,
hsa-miR-4426, hsa-miR-4428, hsa-miR-4432, hsa-miR-4433a-3p, hsa-miR-4433a-5p, hsa-miR-4433b-5p, hsa-miR-4434, hsa-miR-4436a, hsa-miR-4438, hsa-miR-4441, hsa-miR-4443, hsa-miR-4445-3p, hsa-miR-4445-5p, hsa-miR-4446-3p, hsa-miR-4446-5p, hsa-miR-4447, hsa-miR-4451, hsa-miR-4458, hsa-miR-4463, hsa-miR-4464, hsa-miR-4469, hsa-miR-4470, hsa-miR-4471, hsa-miR-4472, hsa-miR-4474-3p,
hsa-miR-4474-5p, hsa-miR-4478, hsa-miR-4480, hsa-miR-4483, hsa-miR-4487, hsa-miR-4499, hsa-miR-449a, hsa-miR-449b-5p, hsa-miR-449c-5p, hsa-miR-4500, hsa-miR-4509, hsa-miR-450a-1-3p, hsa-miR-450b-5p, hsa-miR-4510, hsa-miR-4514, hsa-miR-4516, hsa-miR-4519, hsa-miR-451a, hsa-miR-451b, hsa-miR-452-5p, hsa-miR-4524a-3p, hsa-miR-4524a-5p, hsa-miR-4524b-3p, hsa-miR-4524b-5p, hsa-miR-4525,
hsa-miR-4528, hsa-miR-4530, hsa-miR-4531, hsa-miR-4533, hsa-miR-4534, hsa-miR-4537, hsa-miR-454-3p, hsa-miR-455-3p, hsa-miR-4637, hsa-miR-4639-3p, hsa-miR-4640-3p, hsa-miR-4640-5p, hsa-miR-4643, hsa-miR-4644, hsa-miR-4646-3p, hsa-miR-4647, hsa-miR-4649-3p, hsa-miR-4650-5p, hsa-miR-4651, hsa-miR-4652-3p, hsa-miR-4659a-3p, hsa-miR-4659b-3p, hsa-miR-466, hsa-miR-4662a-5p, hsa-miR-4662b,
hsa-miR-4663, hsa-miR-4664-5p, hsa-miR-4665-5p, hsa-miR-4666b, hsa-miR-4667-5p, hsa-miR-4668-3p, hsa-miR-4668-5p, hsa-miR-4669, hsa-miR-4670-3p, hsa-miR-4672, hsa-miR-4677-3p, hsa-miR-4677-5p, hsa-miR-4682, hsa-miR-4684-5p, hsa-miR-4685-3p, hsa-miR-4685-5p, hsa-miR-4691-3p, hsa-miR-4692, hsa-miR-4693-3p, hsa-miR-4695-5p, hsa-miR-4696, hsa-miR-4697-3p, hsa-miR-4699-3p, hsa-miR-4700-5p, hsa-miR-4701-3p,
hsa-miR-4712-3p, hsa-miR-4713-5p, hsa-miR-4714-3p, hsa-miR-4715-3p, hsa-miR-4716-3p, hsa-miR-4719, hsa-miR-4720-3p, hsa-miR-4722-3p, hsa-miR-4722-5p, hsa-miR-4723-5p, hsa-miR-4724-5p, hsa-miR-4725-3p, hsa-miR-4726-5p, hsa-miR-4728-5p, hsa-miR-4729, hsa-miR-4733-3p, hsa-miR-4735-3p, hsa-miR-4735-5p, hsa-miR-4736, hsa-miR-4739, hsa-miR-4743-3p, hsa-miR-4743-5p, hsa-miR-4744, hsa-miR-4747-5p, hsa-miR-4748,
hsa-miR-4751, hsa-miR-4755-3p, hsa-miR-4755-5p, hsa-miR-4756-3p, hsa-miR-4756-5p, hsa-miR-4758-3p, hsa-miR-4762-5p, hsa-miR-4763-3p, hsa-miR-4764-5p, hsa-miR-4768-3p, hsa-miR-4768-5p, hsa-miR-4770, hsa-miR-4772-3p, hsa-miR-4775, hsa-miR-4776-3p, hsa-miR-4778-3p, hsa-miR-4779, hsa-miR-4783-5p, hsa-miR-4784, hsa-miR-4786-3p, hsa-miR-4789-3p, hsa-miR-4790-3p, hsa-miR-4793-3p, hsa-miR-4795-3p, hsa-miR-4795-5p,
hsa-miR-4796-3p, hsa-miR-4797-3p, hsa-miR-4797-5p, hsa-miR-4799-5p, hsa-miR-4804-3p, hsa-miR-483-3p, hsa-miR-483-5p, hsa-miR-484, hsa-miR-485-5p, hsa-miR-487a-3p, hsa-miR-487a-5p, hsa-miR-487b-3p, hsa-miR-487b-5p, hsa-miR-488-3p, hsa-miR-488-5p, hsa-miR-489-3p, hsa-miR-490-5p, hsa-miR-491-5p, hsa-miR-493-5p, hsa-miR-494-3p, hsa-miR-495-3p, hsa-miR-495-5p, hsa-miR-496, hsa-miR-497-3p, hsa-miR-497-5p,
hsa-miR-498-5p, hsa-miR-499a-5p, hsa-miR-5000-3p, hsa-miR-5002-5p, hsa-miR-5003-3p, hsa-miR-5003-5p, hsa-miR-5004-3p, hsa-miR-5006-3p, hsa-miR-5006-5p, hsa-miR-5009-3p, hsa-miR-5009-5p, hsa-miR-500b-3p, hsa-miR-5010-3p, hsa-miR-5010-5p, hsa-miR-5011-3p, hsa-miR-5011-5p, hsa-miR-502-5p, hsa-miR-503-3p, hsa-miR-503-5p, hsa-miR-504-5p, hsa-miR-505-5p, hsa-miR-506-3p, hsa-miR-506-5p, hsa-miR-507, hsa-miR-508-5p,
hsa-miR-5088-3p, hsa-miR-5088-5p, hsa-miR-5089-3p, hsa-miR-5089-5p, hsa-miR-509-3-5p, hsa-miR-509-5p, hsa-miR-5094, hsa-miR-510-3p, hsa-miR-510-5p, hsa-miR-511-3p, hsa-miR-512-5p, hsa-miR-513a-5p, hsa-miR-513b-3p, hsa-miR-513b-5p, hsa-miR-513c-5p, hsa-miR-514b-5p, hsa-miR-515-3p, hsa-miR-515-5p, hsa-miR-516a-5p, hsa-miR-5186, hsa-miR-5187-3p, hsa-miR-5189-5p, hsa-miR-518c-3p, hsa-miR-5192, hsa-miR-5193,
hsa-miR-5196-3p, hsa-miR-5196-5p, hsa-miR-5197-3p, hsa-miR-5197-5p, hsa-miR-519a-3p, hsa-miR-519b-3p, hsa-miR-519c-3p, hsa-miR-519d-3p, hsa-miR-519d-5p, hsa-miR-519e-3p, hsa-miR-519e-5p, hsa-miR-520a-3p, hsa-miR-520a-5p, hsa-miR-520b-3p, hsa-miR-520c-3p, hsa-miR-520d-3p, hsa-miR-520d-5p, hsa-miR-520e-3p, hsa-miR-520g-3p, hsa-miR-520h, hsa-miR-524-5p, hsa-miR-525-5p, hsa-miR-526b-3p, hsa-miR-532-3p, hsa-miR-532-5p,
hsa-miR-539-5p, hsa-miR-542-5p, hsa-miR-543, hsa-miR-544a, hsa-miR-545-3p, hsa-miR-548aa, hsa-miR-548ac, hsa-miR-548ah-5p, hsa-miR-548aj-5p, hsa-miR-548al, hsa-miR-548ap-3p, hsa-miR-548at-5p, hsa-miR-548au-3p, hsa-miR-548av-3p, hsa-miR-548az-5p, hsa-miR-548bb-3p, hsa-miR-548c-3p, hsa-miR-548d-3p, hsa-miR-548e-5p, hsa-miR-548f-5p, hsa-miR-548g-5p, hsa-miR-548h-3p, hsa-miR-548n, hsa-miR-548p, hsa-miR-548s,
hsa-miR-548t-3p, hsa-miR-548t-5p, hsa-miR-548v, hsa-miR-548x-5p, hsa-miR-548z, hsa-miR-550a-3-5p, hsa-miR-550a-5p, hsa-miR-552-3p, hsa-miR-557, hsa-miR-558, hsa-miR-5580-3p, hsa-miR-5580-5p, hsa-miR-5581-3p, hsa-miR-5582-5p, hsa-miR-5586-3p, hsa-miR-5586-5p, hsa-miR-5587-3p, hsa-miR-5588-3p, hsa-miR-5589-3p, hsa-miR-5590-3p, hsa-miR-5590-5p, hsa-miR-5591-5p, hsa-miR-561-3p, hsa-miR-562, hsa-miR-567,
hsa-miR-5680, hsa-miR-5681a, hsa-miR-5681b, hsa-miR-5688, hsa-miR-569, hsa-miR-5692a, hsa-miR-5692b, hsa-miR-5692c, hsa-miR-5693, hsa-miR-5695, hsa-miR-5697, hsa-miR-5698, hsa-miR-570-3p, hsa-miR-5702, hsa-miR-5703, hsa-miR-5708, hsa-miR-574-3p, hsa-miR-574-5p, hsa-miR-576-3p, hsa-miR-577, hsa-miR-580-3p, hsa-miR-582-5p, hsa-miR-583, hsa-miR-584-3p, hsa-miR-584-5p,
hsa-miR-586, hsa-miR-589-3p, hsa-miR-590-3p, hsa-miR-590-5p, hsa-miR-591, hsa-miR-592, hsa-miR-593-5p, hsa-miR-599, hsa-miR-600, hsa-miR-603, hsa-miR-605-5p, hsa-miR-6069, hsa-miR-607, hsa-miR-6074, hsa-miR-6077, hsa-miR-6078, hsa-miR-6079, hsa-miR-608, hsa-miR-6086, hsa-miR-6088, hsa-miR-6090, hsa-miR-612, hsa-miR-6127, hsa-miR-6128, hsa-miR-6129,
hsa-miR-6130, hsa-miR-6131, hsa-miR-6132, hsa-miR-6133, hsa-miR-615-3p, hsa-miR-616-5p, hsa-miR-6165, hsa-miR-618, hsa-miR-619-3p, hsa-miR-619-5p, hsa-miR-621, hsa-miR-622, hsa-miR-623, hsa-miR-624-3p, hsa-miR-625-3p, hsa-miR-625-5p, hsa-miR-627-3p, hsa-miR-627-5p, hsa-miR-629-3p, hsa-miR-631, hsa-miR-632, hsa-miR-633, hsa-miR-637, hsa-miR-638, hsa-miR-642a-5p,
hsa-miR-642b-5p, hsa-miR-644a, hsa-miR-646, hsa-miR-6499-3p, hsa-miR-650, hsa-miR-6504-3p, hsa-miR-6506-5p, hsa-miR-6507-3p, hsa-miR-6508-3p, hsa-miR-651-3p, hsa-miR-6511a-3p, hsa-miR-6511a-5p, hsa-miR-6511b-3p, hsa-miR-6511b-5p, hsa-miR-6512-3p, hsa-miR-6513-5p, hsa-miR-6514-3p, hsa-miR-6515-3p, hsa-miR-6516-5p, hsa-miR-654-3p, hsa-miR-655-3p, hsa-miR-655-5p, hsa-miR-659-3p, hsa-miR-660-3p, hsa-miR-661,
hsa-miR-663a, hsa-miR-663b, hsa-miR-665, hsa-miR-671-5p, hsa-miR-6715b-3p, hsa-miR-6720-3p, hsa-miR-6720-5p, hsa-miR-6722-3p, hsa-miR-6726-5p, hsa-miR-6727-3p, hsa-miR-6729-3p, hsa-miR-6730-5p, hsa-miR-6731-5p, hsa-miR-6732-5p, hsa-miR-6733-5p, hsa-miR-6734-3p, hsa-miR-6736-5p, hsa-miR-6739-3p, hsa-miR-6739-5p, hsa-miR-6740-3p, hsa-miR-6741-5p, hsa-miR-6745, hsa-miR-6747-3p, hsa-miR-6749-3p, hsa-miR-675-3p,
hsa-miR-675-5p, hsa-miR-6751-3p, hsa-miR-6751-5p, hsa-miR-6752-5p, hsa-miR-6754-5p, hsa-miR-6755-5p, hsa-miR-6756-3p, hsa-miR-6756-5p, hsa-miR-6757-5p, hsa-miR-6758-5p, hsa-miR-6760-3p, hsa-miR-6760-5p, hsa-miR-6762-3p, hsa-miR-6765-5p, hsa-miR-6766-5p, hsa-miR-6768-5p, hsa-miR-6770-5p, hsa-miR-6773-3p, hsa-miR-6776-3p, hsa-miR-6777-3p, hsa-miR-6778-3p, hsa-miR-6778-5p, hsa-miR-6780b-5p, hsa-miR-6781-3p, hsa-miR-6782-5p,
hsa-miR-6783-5p, hsa-miR-6784-3p, hsa-miR-6785-5p, hsa-miR-6786-3p, hsa-miR-6786-5p, hsa-miR-6788-5p, hsa-miR-6789-3p, hsa-miR-6791-3p, hsa-miR-6794-5p, hsa-miR-6797-5p, hsa-miR-6800-3p, hsa-miR-6802-3p, hsa-miR-6803-5p, hsa-miR-6804-3p, hsa-miR-6804-5p, hsa-miR-6805-5p, hsa-miR-6806-3p, hsa-miR-6806-5p, hsa-miR-6807-3p, hsa-miR-6807-5p, hsa-miR-6808-5p, hsa-miR-6809-3p, hsa-miR-6811-5p, hsa-miR-6815-3p, hsa-miR-6816-3p,
hsa-miR-6818-5p, hsa-miR-6821-3p, hsa-miR-6825-5p, hsa-miR-6826-3p, hsa-miR-6827-3p, hsa-miR-6828-5p, hsa-miR-6829-3p, hsa-miR-6831-5p, hsa-miR-6832-3p, hsa-miR-6832-5p, hsa-miR-6833-3p, hsa-miR-6834-5p, hsa-miR-6835-3p, hsa-miR-6835-5p, hsa-miR-6836-3p, hsa-miR-6836-5p, hsa-miR-6837-5p, hsa-miR-6838-5p, hsa-miR-6841-3p, hsa-miR-6842-5p, hsa-miR-6845-3p, hsa-miR-6847-5p, hsa-miR-6849-3p, hsa-miR-6851-5p, hsa-miR-6852-3p,
hsa-miR-6853-3p, hsa-miR-6854-3p, hsa-miR-6856-5p, hsa-miR-6859-5p, hsa-miR-6860, hsa-miR-6861-3p, hsa-miR-6862-3p, hsa-miR-6864-5p, hsa-miR-6866-5p, hsa-miR-6867-3p, hsa-miR-6867-5p, hsa-miR-6868-3p, hsa-miR-6868-5p, hsa-miR-6870-5p, hsa-miR-6871-3p, hsa-miR-6871-5p, hsa-miR-6872-3p, hsa-miR-6873-3p, hsa-miR-6875-3p, hsa-miR-6875-5p, hsa-miR-6878-5p, hsa-miR-6880-3p, hsa-miR-6880-5p, hsa-miR-6882-5p, hsa-miR-6883-3p,
hsa-miR-6883-5p, hsa-miR-6884-5p, hsa-miR-6885-3p, hsa-miR-6886-3p, hsa-miR-6888-3p, hsa-miR-6888-5p, hsa-miR-6891-5p, hsa-miR-6892-3p, hsa-miR-6893-5p, hsa-miR-6894-3p, hsa-miR-6894-5p, hsa-miR-6895-5p, hsa-miR-7-1-3p, hsa-miR-7-2-3p, hsa-miR-7-5p, hsa-miR-708-3p, hsa-miR-708-5p, hsa-miR-7106-5p, hsa-miR-7107-5p, hsa-miR-7108-5p, hsa-miR-7109-3p, hsa-miR-7109-5p, hsa-miR-7110-3p, hsa-miR-7110-5p, hsa-miR-7111-5p,
hsa-miR-7112-3p, hsa-miR-7113-3p, hsa-miR-7113-5p, hsa-miR-7150, hsa-miR-7151-3p, hsa-miR-7152-5p, hsa-miR-7154-3p, hsa-miR-7155-5p, hsa-miR-7156-5p, hsa-miR-7157-5p, hsa-miR-7158-5p, hsa-miR-7159-3p, hsa-miR-7160-5p, hsa-miR-744-5p, hsa-miR-7515, hsa-miR-758-5p, hsa-miR-759, hsa-miR-765, hsa-miR-766-3p, hsa-miR-770-5p, hsa-miR-7703, hsa-miR-7847-3p, hsa-miR-7852-3p, hsa-miR-7977, hsa-miR-8052,
hsa-miR-8055, hsa-miR-8058, hsa-miR-8059, hsa-miR-8064, hsa-miR-8068, hsa-miR-8071, hsa-miR-8074, hsa-miR-8076, hsa-miR-8077, hsa-miR-8079, hsa-miR-8080, hsa-miR-8081, hsa-miR-8082, hsa-miR-8083, hsa-miR-8084, hsa-miR-8085, hsa-miR-8089, hsa-miR-8485, hsa-miR-873-5p, hsa-miR-874-3p, hsa-miR-875-3p, hsa-miR-875-5p, hsa-miR-877-3p, hsa-miR-877-5p, hsa-miR-887-5p,
hsa-miR-889-3p, hsa-miR-889-5p, hsa-miR-891a-3p, hsa-miR-891b, hsa-miR-892c-5p, hsa-miR-9-5p, hsa-miR-920, hsa-miR-922, hsa-miR-92a-1-5p, hsa-miR-92a-2-5p, hsa-miR-92a-3p, hsa-miR-92b-3p, hsa-miR-93-3p, hsa-miR-93-5p, hsa-miR-935, hsa-miR-936, hsa-miR-937-5p, hsa-miR-938, hsa-miR-939-3p, hsa-miR-940, hsa-miR-942-5p, hsa-miR-95-5p, hsa-miR-9500, hsa-miR-96-5p, hsa-miR-98-5p

microRNA set: positive regulation of miRNA transcription (GO:1902895)
